Organism: Homo sapiens
Source: Harmonizome dataset DisGeNET Gene-Disease Associations
Set type: disease
Association: gene-disease associations curated from genetic association studies
Measurement: genetic association by data aggregation from genome-wide association and other genetic association studies

Genes (13):
- ADORA2A (adenosine A2a receptor)
- ANO6 (anoctamin 6)
- CACNA1D (calcium voltage-gated channel subunit alpha1 D)
- ENPP6 (ectonucleotide pyrophosphatase/phosphodiesterase 6)
- GABRB3 (gamma-aminobutyric acid type A receptor subunit beta3)
- LMX1B (LIM homeobox transcription factor 1 beta)
- MEIS1 (Meis homeobox 1)
- NTF3 (neurotrophin 3)
- PRKDC (protein kinase, DNA-activated, catalytic subunit)
- RFX3 (regulatory factor X3)
- SCFD2 (sec1 family domain containing 2)
- WDR17 (WD repeat domain 17)
- WDR27 (WD repeat domain 27)

Set: Sleep Initiation And Maintenance Disorders
Link: https://www.disgenet.org/browser/0/1/0/C0021603
